Organism: Homo sapiens
Source: Harmonizome dataset Klijn et al., Nat. Biotechnol., 2015 Cell Line Gene Expression Profiles
Set type: cell line
Association: gene-cell line associations by differential expression of gene across cell lines
Measurement: gene expression by RNA-seq

High expression (574):
RPGR S100A2 RAD50 MT2A TACC2 TRIM35 CAMSAP2 FKBP5 BMAL1 GAREM1 MAT2B MT1E COPS8 PRKAG2 ABLIM3 IL20RB DUSP1 AZI2 LOC100507546 ASCC3 KIF14 MTHFD2L CSNK1G3 SLC20A1 ADSS2
SEC24B FH IARS2 ANGPTL4 NPM1 ADIPOR1 LOC100132240 RABGGTA EPRS1 SHC1 GLUD1 HADHB SLC2A9 MARVELD1 CREG1 NUP133 ANPEP GNPAT METTL8 SMYD2 TFB2M BBS7 RNPEP EOGT SPRTN
TRIM7 ERCC6 TNS4 MAP3K20-AS1 SEC14L2 TFCP2L1 RBM34 JADE2 STN1 BROX DESI2 AIDA AHCTF1 SMAD5 AVPI1 INTS7 ABHD5 RAB3GAP2 SRGAP3 UTP25 LTBP1 ACBD6 HEATR1 PGBD3 EIF2D
TBCE KCTD3 HINT1 MAOA MAP3K20 SLC38A2 ABCB10 CLASP1 CNIH1 ARV1 REEP3 CAMLG CNIH4 YBX3P1 AVEN FZD6 UBXN8 TIPARP HSPA4L DGKA COA6 ZBED6 CHCHD4 SNORD67 ETF1
ETFDH ANGEL2 B3GALNT2 PIK3R1 SKP1P2 RNF14 LOC400590 TTLL11 RAP1GDS1 SLC26A2 CEP120 SKP1 ELK4 CAPN2 RAB4A TOMM20 UBXN2B HSF2BP MT1X SLC7A2 LAMA3 PAQR5 TUT4 RAET1G RTTN
TARBP1 ASAP3 EFL1 ZC3H12C MSH3 HARS2 LOC642441 FBXO28 NT5C1B CDKL1 ZRANB3 PER1 DLG5 MIR4742 LOC649330 THG1L UBE2F SLK NIPAL2 LAMC2 MIR630 HNRNPCL1 COPS2 RRP15 NEK2
PPA2 LOC645405 KDSR VDAC1 PPTC7 VPS4B SLC25A18 TRMT10A ITGA10 NTPCR MGST1 ALDH3A2 SYNE2 STOM CDC26 TP53I3 ABCA12 S100A14 FSIP1 MAPK6 RUSC1-AS1 TXNRD3 ACAA2 PTGES NDFIP1
SNORA14B UBE2B MIR1307 HADHA NUCKS1 DST MOCOS NIPAL3 MCL1 ADGRG2 DEGS1 OSBPL5 MSMO1 DLK2 HMMR CFAP97 DDX59 ADI1 GCLC NENF RWDD1 AOX1 BPNT1 BBS12 TIMP1
ALDH1L2 VDR CDC42SE2 SDCCAG8 UQCRC1 SLU7 GRPEL2 OSBP2 PRDX6 SETD7 ASB14 FDPS DIXDC1 CRYBG1 MRPS27 SRP72 OLA1 DIS3L TMSB10 C5orf24 PRORP LOC100132272 CLMP CCDC51 OPN3
DUSP7 SREK1IP1 MFAP3 FBXO38 PSEN2 DNAJB12 PRRC1 S100A6 TRMT11 C1orf74 FDX1 TOP1P1 PANK3 GNPDA2 LOC284023 LOC100131132 SLC22A5 SIRPB2 FAS FER TIMM17A SNX31 RBM27 LIN9 NVL
ITPKC ADAM15 CCDC192 KLHL2 AFF4 SH2D2A TAF5L BRD8 CTDSPL CFAP251 MAP2K1 DCTN4 PSCA COL17A1 ALG14 ITGA6 CIMIP7 TOM1L1 PITRM1 THAP2 RARS1 TOR1AIP2 OSBPL6 CDK7 KCNIP4
LTAP1 PYGB MAP3K21 CAGE1 GLUL MPZL1 RUFY1 OSBPL10 KMO FLOT2 DUOX1 ARID4B ARHGEF4 S100A16 LEPR TPT1 DDIT4 SDCBP2 WARS2 FBXL4 ADGRA3 EXOC8 CAB39 TMEM183BP EIF4EBP3
IK SPHAR SNRPE TMEM33 CDC25C TGM1 IFNGR2 MBD2 UBE2D3 CDKL3 TMEM184C FOS IRAK1BP1 ARL2BP EIF3A HARS1 GLRX2 EEF1AKMT1 LOC646021 TBC1D14 COQ2 CD109 STX6 TUBB1 RHOBTB2
SLC9B2 SLC71A1 ALOXE3 KCTD1 ACSL1 NOP14-AS1 WDR41 CYP27B1 GPSM2 RPRD1A LOC100093631 SKIC3 SLC36A4 USO1 ITGB4 SLC18B1 DCAF6 ESD KIF3A FAT2 RPL22L1 LOC100506562 MRRF THNSL1 FRMD4B
TMEM192 CNOT8 PITRM1-AS1 SLC7A11 CNOT6 GSDMA SGMS2 FOXO1 NDUFS2 PTPN13 LTA4H SLC10A5 LOC100506674 DLST CSNK2A3 GPAM EXD2 SLC38A1 CNTF APBB2 TTC13 SOX15 CACYBP CCNG1 METAP1
METAP2 NEMP2 IFT74 ELOVL6 PRMT3 ISCA1 SLC25A3 RAB3GAP1 ANKRD17 CDC42BPA ZC3H11A ZFYVE9 RPS6KA2 DLAT LETM2 MCTP1 TUT7 ZFP36L2 RNF135 ERMARD GNB5 DRC8 ACSL3 PTER GSEC
IAH1 KDM5B LOC100129931 TGFBR2 ARPP19 CSNK1A1 CLTB PRKX SENP8 KIAA0825 NOP14 VWA8 EIF3CL TCAIM LOC100129550 TASOR LDHA LMBR1 RUMY1 DCAF10 S100A13 BLZF1 PLXNA2 CEPT1 USP25
DYRK3 EGR1 RNF144B MIR555 CSF1R TXLNG FGD4 RPS14 PFDN1 TLR6 SOX7 LYAR LSMEM2 MIOS EIF2A EIF3E CARD6 RRM2B ALDH7A1 SLC30A1 NOP16 OFD1 THSD1 RAB38 NUDCD2
APPL1 SLC30A5 AIG1 SLC7A11-AS1 UFC1 COX10 RASL11B PIK3C3 SERPINB8 SFXN1 PTK2B GPD2 NEDD4 SNORD103B CLOCK SLC37A2 HSPA9 COG2 TLR1 CROT KIAA1671 TBC1D8 PIGB GGPS1 RBBP5
INKA1 AP4E1 PERP FPGT LOC100288181 CSTF3 ACTRT3 GTF2H5 PEX11B ATG10 KIAA1191 RPGRIP1L WDR26 SACM1L SLC7A5 DIAPH1 TIPRL LY6K PIGY KLHL10 FBXL5 MED24 SLC26A6 BIVM-ERCC5 METTL5
PIGF SUCLG2 MPHOSPH6 GNA15 DYNC1I2 ENKUR TMT1A PIGN LAMB3 PLCH2 TSC22D3 LOC100129033 MIR4800 MRPL24 FLVCR1-DT PHAX FBXL16 GCFC2 PPP2R2A KLHL20 CARS2 CC2D2B WDFY2 CATSPER3 ACAT1
EGFR SH3GLB1 GM2A GPATCH2 CENPF FARS2 FBXL2 THAP6 EXOC4 LPIN1 PAFAH1B2 TANGO6 TXNIP SLC3A2 HPS5 LDHAL6A LOC728323 NOB1 TUBGCP4 ZCCHC10 GPX1 KCNRG RGS2 LOC401010 DHX32
SESN1 AASDHPPT GSTCD S100A5 ECT2L RNF39 HAX1 CHD1L PABPC3 FKTN RMRP GIN1 RAB29 ZNF695 SIMC1 BTBD8 C12orf60 SH3D19 PIERCE2 TNFRSF10D FAM20B MSRA ERCC5 GNAT2

Low expression (627):
DNAAF8, RASA4B, ARHGAP4, PHKG2, USP6, LOC100506014, FN3K, ZMYND10, LOC100293044, LOC100652897, CERS1, E2F1, MIR1281, EP300, AOC3, PYGM, SPTBN4, C1QTNF12, APOE, LOC100652972, MIR4639, STPG3-AS1, RALY, NOTUM, LOC100653137,
ANKRD24, SMIM5, GPC2, GDF1, ODAD1, NPIPB5, C2orf92, BCOR, PCSK4, SNORA65, TMEM51-AS1, RNF224, TEF, RBM42, C20orf204, DRC10, GALK1, CDH23, CRY2, MMP11, AQP11, LOC100129924, NDOR1, SCUBE3, MIR1914,
LOC100129216, HLA-DMA, FAM86HP, SLC15A3, EIF1AD, LINC01126, CCDC106, ZGPAT, ATP8B5P, CILP2, SPACDR, HAUS5, MED29, FLOT1, LOC100505716, RDH5, MAPK8IP2, DDAH2, GPR146, ZNF594, KCNH3, GALM, RASIP1, DHRS2, SLC25A42,
NECAB3, STPG3, USP30-AS1, BORCS8-MEF2B, LOC100130950, MYO1H, RING1, NYAP1, UNC13A, TOB2P1, EMID1, GRIK5, INPPL1, USP11, LOC100130705, LOC100130428, QNG1, MAPK3, PGAP6, MARCKSL1, ADORA2A-AS1, SLC35H1, KIAA1614, TAF6, GET4,
NSF, SNX32, SLC2A6, TRAF2, ARR3, GEM, ASIP, LOC284009, SAMD4B, ZNF70, WFIKKN1, CFL1P1, SNORA57, SAMD1, RNF208, FBXL12, HCFC1R1, PLA2G4C, CHKA, TTC16, KALRN, ZFTA, PTPRJ, GPAT2, PRKAB1,
KCTD2, PIGQ, SELENOH, ADAM11, NFKBIB, GCA, LOC100294341, FSCN2, EOLA1-DT, ZNF69, TMPRSS9, POU2F2, FCGRT, MGRN1, MIR548AA1, CYBC1, TMPRSS5, ARFGAP1, ZAN, TEX14, LOC100129534, LIN7B, NDRG4, LOC100133331, C2,
LINC01140, NPHP3-AS1, NR4A3, RAPGEF4, AP5Z1, LBX2, ORAI2, ENO2, CACFD1, SNORA9, LINC01521, SNORD28, LBX2-AS1, RBM12B, QRICH2, TMEM266, GGA2, ZMIZ2, SLC38A10, CCDC154, DNMT3B, ABHD16B, ORMDL3, SNORA44, ABHD12,
S1PR5, KRABD2, MYCL, ZNF775, CCDC137, PHF1, CTHRC1, PKD1L1, LOC100287329, ARHGEF19, PLIN5, CARHSP1, RNF40, UAP1L1, ZNF506, MAP1S, LRIF1, PDRG1, SPATA2, RAB15, ALDH2, CACNA2D2, ADCY4, UNK, GMEB2,
HOXB7, MYLIP, ZNF579, LOC100506922, LSM14B, COL11A2, RBM38, TMC8, PLEKHB1, RFNG, CDK2AP2, GLI4, SEC22B, SPATA25, TTC28, ZNF107, RARA, TAOK2, FGD5, ATAT1, LOC100129215, C3orf49, LTK, ADORA2A, SNORA60,
LINC00652, POFUT2, PGAM2, NKIRAS2, FAM20A, FAHD2CP, MUC3A, SPINDOC, C4B, EBF4, RASD1, MUC20, LMOD1, GSDMB, LMAN2L, FKBP11, POLR2J2, EHMT2, MUTYH, RAB4B-EGLN2, NUP62, CIRBP-AS1, BCL9, PLA2G15, SCNN1D,
NFATC2, CHERP, NPPA, PABIR2, PLIN2, MED22, GUSBP2, HNRNPA3P1, SNORD55, STAG3L3, RCOR2, PYCR1, EEIG1, PTOV1, SNORD18A, NAA40, ZNF302, MEGF11, SAMD14, SFXN5, ARHGAP33, TMEM121B, MERTK, IL18BP, RTCA-AS1,
RIMKLA, SNORD2, H2BC11, SPHK2, SEMA4G, PRPF6, ALKBH6, RPL32P3, LAGE3, MCF2L, RHBDD3, SGSM2, STK36, ADGRA2, SNHG17, C4A, ZNF3, LRCH4, NIBAN1, FBRS, ZNF681, ZNF610, SPATA33, MLEC, JPH3,
ASTN2, CHD5, BORCS8, ERVK13-1, ERICH6, NME9, KDM6B, C4B_2, TBC1D24, ITGA2B, WBP1, ZNF440, CALR, CRACR2B, SKIC2, OSCAR, OGFOD2, RASD2, LYL1, LHPP, RBM14-RBM4, TMEM86B, RCE1, DERL3, SEMA3G,
ADAM22, AKR7A3, ARL17A, UPK3BL1, PCNX3, MDK, TMEM121, RAVER1, RNASEH2C, ACRBP, ASB6, CRISPLD2, EXOC3-AS1, RELT, KCNAB3, ARID5A, LOC648987, P2RX4, AS3MT, MIR210HG, MIR4292, KCTD5, SPOCK2, GPT, PBX4,
ADRM1, RABL2A, CCNL1, ZBTB12, ZFPM1, TEDC2, CEP131, DBP, NRN1L, UBXN11, KLHDC1, SLC29A4, PREX1, ANKDD1A, PLEKHA8, LOC728613, LOC100288152, DNAH3, ANXA2R, EXOC7, FBXL13, FTSJ3, SCAND1, TMEM216, ZFPL1,
RSPH9, HABP4, GPAT4, SART1, IDH2, ATXN2L, NPIPB11, ZFAND3, E2F8, ANAPC2, CPSF4, FERMT3, ANKLE1, LOC283887, NCOR2, CNOT3, FAAP20, DVL3, SNTA1, PPP4C, MIR4749, AMN, MSH5-SAPCD1, SNORD24, MROH8,
ATG4B, PIANP, METTL22, CRIP1, CD2BP2, TEDC1, HCFC1, ARL16, GPS1, TMUB1, ANKRD9, ZNF780B, ZNF768, CMA1, SNAI3, RUSF1, MIR1244-2, NAT9, SEMA4A, SNORA5B, OLFM2, RTBDN, SNORA29, ZSWIM4, PSMC4,
CNPPD1, ABTB2, PEPD, CFD, FBRSL1, ZNF444, EFNA2, TMEM88, KIF5A, TAF4, NPLOC4, MYRF, UNKL, MIA-RAB4B, EEPD1, MT-TL1, MAP4K2, POLR2J3, TMED4, KIF9-AS1, TMEM79, RDH12, CEND1, SEZ6L2, SPAG4,
MAD1L1, HSD17B14, RNF166, SNORA55, ALPK3, CACNA1A, FUT4, NOL4L, ZFYVE28, WNK2, FOXP4, ATP2A1, LOC100507437, RAB4B, SSC5D, ZBTB26, IQCC, BRPF1, ISYNA1, KCND1, LINC00310, MSH5, MORN1, TAS2R68P, KIAA2013,
CYP2D7, BMF, MDGA1, GNAS, TMEM160, ARRDC3-AS1, CYBA, NELFE, ASPSCR1, BAHD1, SP2, RGL2, NFE2L3, OSBPL7, SLC44A2, LOC100506504, TSC22D2, OLFML2A, SLC9A3, PPIL2, ZNF850, PREB, LOC100506257, FGD3, SEC14L1,
E2F3, CENPT, CNBD2, FIZ1, LOC730101, DONSON, ZNF212, LOC100507419, TLCD3B, MGA, PABIR3, ZACN, KLHL35, HAUS7, GGT1, EGLN2, MRPL49, RNY5, TMEM74B, DNAH17, RBM4, SLFNL1, SFSWAP, ARMCX3-AS1, UBAP1L,
MED25, COL5A1, CHTF18, FBXL19, REPIN1, SS18L1, MIIP, GGA3, CABLES2, MUS81, DLL4, SAP130, GGT7, RALGDS, PILRA, LINC00526, SLC5A2, SRSF9, DOT1L, ZMYM3, PAXX, VGLL4, CAPN5, SLC35B1, DBNL,
MFSD11, AMDHD2, LOC100288162, H1-10, TRMT61A, SF3B4, FAM89B, TTYH2, PRKCSH, HPD, CMYA5, GAA, METRNL, NIM1K, HPX, HCLS1, SLC39A7, MESP1, ZNF177, CBX6, RPLP0P2, LZTS2, SSBP4, STK40, NHLRC4,
OTUD3, COG1, MAP3K11, MIR570HG, H2AX, LIME1, CPT1C, RBM14, C1orf220, RNF31, KSR1, ZNF358, SMAD6, FAM171A2, TRAM2, ZNF865, XRCC3, LPCAT1, HTR2B, SLC25A25, PNPLA7, SYVN1, PRRT2, PSMD6-AS2, RRP7BP,
GOSR2, TRIM17, LOC100291105, SLC26A5, PLEKHH3, APTR, IRF2BP1, TBC1D13, RAB3B, BMP8B, SCARNA16, SEC24B-AS1, GDF11, RHOB, GNRH2, ZDHHC11B, CCDC157, TBCB, HIC2, CFAP69, BRD4, WDR62, GATAD2A, SUPT5H, RNPS1,
SSBP3, FAM168A

Gene set: MCF 10A
